catenin complex
Bos taurus, Gene Ontology annotations

Complex of peripheral cytoplasmic proteins (alpha-, beta- and gamma-catenin) that interact with the cytoplasmic region of uvomorulin/E-cadherin to connect it to the actin cytoskeleton.

Identifier: GO:0016342
Parent terms: is a plasma membrane protein complex; part of extrinsic component of plasma membrane
Aspect: cellular component
Evidence codes: IBA biological aspect of ancestor; IEA electronic annotation; ISS sequence or structural similarity

Genes annotated directly (4):
- APC2 (APC regulator of WNT signaling pathway 2): part of, IEA
- CDH1 (cadherin 1): part of, IBA; IEA
- CTNNB1 (catenin beta 1): part of, ISS; IBA
- JUP (junction plakoglobin): part of, IBA; IEA

Genes annotated directly: part of, IBA (18):
- APC (APC regulator of WNT signaling pathway)
- CDH10 (cadherin 10)
- CDH12 (cadherin 12)
- CDH13 (cadherin 13)
- CDH15 (cadherin 15)
- CDH18 (cadherin 18)
- CDH2 (cadherin 2)
- CDH20 (cadherin 20)
- CDH24 (cadherin 24)
- CDH3 (cadherin 3)
- CDH4 (cadherin 4)
- CDH5 (cadherin 5)
- CDH6 (cadherin 6)
- CDH7 (cadherin 7)
- CDHR1 (cadherin related family member 1)
- CTNNA1 (catenin alpha 1)
- DCHS1 (dachsous cadherin-related 1)
- DSC1 (desmocollin 1)
